regulation of extracellular matrix constituent secretion
Mus musculus, Gene Ontology annotations

Any process that modulates the rate, frequency, or extent of the controlled release of molecules that form the extracellular matrix, including carbohydrates and glycoproteins by a cell or a group of cells.

Identifier: GO:0003330
Parent terms: is a regulation of extracellular matrix organization; is a regulation of secretion by cell
Regulates: regulates extracellular matrix constituent secretion
Child terms with annotated genes: positive regulation of extracellular matrix constituent secretion (5); negative regulation of extracellular matrix constituent secretion (4)
Aspect: biological process
Evidence codes: ISO sequence orthology

Genes annotated directly (1):
- Ric1 (RAB6A GEF complex partner 1): involved in, ISO

Further genes annotated to more specific terms (9):
Adtrp, Agt, Bmp2, Cpb2, Ier3ip1, Notch1, Rgcc, Tnfrsf1a, Tnfrsf1b
